Organism: Homo sapiens
Source: Probes & Drugs

Targets (4):
- FPGS (folylpolyglutamate synthase): biochemical pActivity 7.17
- TYMS (thymidylate synthetase): cellular pActivity 5.24
- DHFR (dihydrofolate reductase): biochemical pActivity 9.24; cellular pActivity 7.47
- GART (phosphoribosylglycinamide formyltransferase, phosphoribosylglycinamide synthetase, phosphoribosylaminoimidazole synthetase): cellular pActivity 5.7

Compound: DIDEAZAFOLATE
